Hnf4a (hepatic nuclear factor 4, alpha) (part 1 of 3)
Mus musculus, TFLink, small- and large-scale evidence

Targets (9513):
1600014C23Rik, 1700010I14Rik, 1700102P08Rik, 1810024B03Rik, 1810062G17Rik, 1810065E05Rik, 2010106E10Rik, 2010315B03Rik, 2200002D01Rik, 2310022A10Rik, 2310033P09Rik, 2310034G01Rik, 2310057M21Rik, 2310061I04Rik, 2410002F23Rik, 2610021A01Rik, 2700049A03Rik, 2810021J22Rik, 2810408A11Rik, 3110001I22Rik, 3110070M22Rik, 3300002I08Rik, 4833439L19Rik, 4921504E06Rik, 4921528I07Rik,
4930447C04Rik, 4930455H04Rik, 4930503L19Rik, 4930513O06Rik, 4930519G04Rik, 4930519P11Rik, 4930522L14Rik, 4930523C07Rik, 4930524J08Rik, 4930544D05Rik, 4930558K02Rik, 4931422A03Rik, 4933424G06Rik, 4933427D14Rik, 4933430I17Rik, 5730522E02Rik, 6430548M08Rik, 6430550D23Rik, 9130008F23Rik, 9130230L23Rik, 9430015G10Rik, 9530068E07Rik, A1bg, A1cf, A330017A19Rik,
A430033K04Rik, A530016L24Rik, A530084C06Rik, A630001G21Rik, A630076J17Rik, A730061H03Rik, A830005F24Rik, A930004D18Rik, AA474408, AA986860, Aaas, Aacs, Aadac, Aadat, Aagab, Aak1, Aamdc, Aamp, Aars1, Aars2, Aasdh, Aasdhppt, Aass, Aatf, Abat,
Abca1, Abca12, Abca14, Abca17, Abca2, Abca3, Abca4, Abca5, Abca6, Abca7, Abca8b, Abcb10, Abcb11, Abcb1a, Abcb4, Abcb6, Abcb8, Abcb9, Abcc10, Abcc12, Abcc2, Abcc3, Abcc5, Abcc6, Abcd1,
Abcd2, Abcd3, Abcd4, Abce1, Abcf1, Abcf2, Abcf3, Abcg2, Abcg5, Abcg8, Abhd10, Abhd11, Abhd12, Abhd13, Abhd14a, Abhd14b, Abhd15, Abhd16a, Abhd17b, Abhd17c, Abhd18, Abhd2, Abhd3, Abhd4, Abhd5,
Abhd6, Abi1, Abi2, Abi3, Abitram, Abl1, Abl2, Ablim1, Ablim2, Abr, Abraxas2, Abt1, Abtb1, Abtb2, Acaa1a, Acaa1b, Acaa2, Acaca, Acacb, Acad10, Acad11, Acad12, Acad9, Acadl, Acadm,
Acads, Acadsb, Acadvl, Acap2, Acap3, Acat2, Acat3, Acbd4, Acbd5, Acbd6, Acbd7, Accs, Ace, Ace2, Acer3, Ache, Acin1, Acly, Acmsd, Acnat1, Acnat2, Aco1, Aco2, Acot1, Acot11,
Acot12, Acot13, Acot2, Acot4, Acot5, Acot6, Acot7, Acot8, Acox1, Acox2, Acox3, Acp1, Acp2, Acp5, Acp6, Acsf2, Acsl1, Acsl3, Acsm1, Acsm3, Acsm5, Acss2, Acss3, Acta1, Actb,
Actl6a, Actn3, Actn4, Actr10, Actr1b, Actr2, Actr3, Actr5, Actr6, Acvr1b, Acvr2b, Acy1, Acy3, Acyp1, Adam10, Adam11, Adam17, Adam19, Adam32, Adamts3, Adamts4, Adamts6, Adamtsl2, Adamtsl4, Adamtsl5,
Adap1, Adap2, Adarb1, Adat1, Adat2, Adck1, Adck2, Adck5, Adcy10, Adcy3, Adcy6, Adcy9, Add1, Adgra2, Adgra3, Adgrd1, Adgrf1, Adgrg2, Adgrg7, Adgrl2, Adgrv1, Adh1, Adh4, Adh5, Adh7,
Adhfe1, Adi1, Adipor1, Adipor2, Adk, Adnp, Adnp2, Ado, Adora1, Adora2a, Adprh, Adprhl1, Adprm, Adprs, Adra1b, Adra2b, Adrb2, Adrm1, Adsl, Adss1, Adss2, Adtrp, Aebp1, Aebp2, Aen,
Afdn, Aff1, Aff4, Afg1l, Afg2a, Afg3l1, Afmid, Afp, Aftph, Agap1, Agap2, Agap3, Agbl4, Agbl5, Ager, Agfg1, Agfg2, Aggf1, Agk, Agl, Agmat, Agmo, Ago1, Ago2, Agpat1,
Agpat2, Agpat3, Agpat4, Agps, Agrn, Agxt, Agxt2, Ahctf1, Ahcy, Ahcyl1, Ahcyl2, Ahi1, Ahnak, Ahsa1, Ahsa2, Ahsg, AI182371, AI854703, AI987944, Aif1, Aifm1, Aifm2, Aifm3, Aig1, Aim2,
Aimp1, Aip, Airim, Ajuba, Ak2, Ak3, Ak4, Ak6, Akain1, Akap1, Akap10, Akap11, Akap13, Akap7, Akap9, Akip1, Akirin1, Akirin2, Akr1a1, Akr1b7, Akr1c12, Akr1c13, Akr1c14, Akr1c19, Akr1c20,
Akr1d1, Akr1e1, Akr7a5, Akt1s1, Akt2, Aktip, Alad, Alas1, Alas2, Alb, Albfm1, Alcam, Aldh16a1, Aldh1a1, Aldh1a7, Aldh1l1, Aldh1l2, Aldh3a2, Aldh3b1, Aldh3b2, Aldh4a1, Aldh5a1, Aldh6a1, Aldh7a1, Aldh8a1,
Aldh9a1, Aldoa, Aldob, Aldoc, Alg11, Alg12, Alg14, Alg2, Alg6, Alg8, Alg9, Alk, Alkal1, Alkbh2, Alkbh3, Alkbh4, Alkbh5, Alkbh6, Alkbh7, Alkbh8, Alms1, Aloxe3, Alpi, Alpk1, Alpk2,
Alpl, Als2, Als2cl, Alyref, Alyref2, Amacr, Ambp, Ambra1, Amd1, Amdhd1, Amdhd2, Amfr, Amhr2, Amigo3, Ammecr1l, Amn, Amn1, Amot, Amotl2, Ampd2, Amt, Amy1, Amz2, Anapc10, Anapc11,
Anapc13, Anapc15, Anapc16, Anapc2, Anapc4, Anapc5, Anapc7, Ang, Angel2, Angptl1, Angptl3, Angptl4, Angptl8, Ank2, Ank3, Ankfy1, Ankhd1, Ankib1, Ankle1, Ankle2, Ankmy1, Ankra2, Ankrd10, Ankrd12, Ankrd13a,
Ankrd13b, Ankrd13c, Ankrd16, Ankrd17, Ankrd2, Ankrd22, Ankrd23, Ankrd24, Ankrd26, Ankrd27, Ankrd28, Ankrd33b, Ankrd37, Ankrd39, Ankrd40, Ankrd40cl, Ankrd46, Ankrd50, Ankrd52, Ankrd54, Ankrd55, Ankrd66, Ankrd9, Anks1, Anks4b,
Anln, Ano10, Anp32a, Anpep, Antkmt, Antxr2, Anxa1, Anxa2, Anxa4, Anxa5, Anxa6, Anxa7, Anxa8, Aoc1, Aoc1l3, Aox1, Ap1ar, Ap1b1, Ap1g1, Ap1g2, Ap1m1, Ap1s1, Ap1s2, Ap2a2, Ap2b1,
Ap2s1, Ap3b1, Ap3m1, Ap3m2, Ap3s1, Ap3s2, Ap4b1, Ap4e1, Ap4m1, Ap5b1, Ap5m1, Ap5s1, Ap5z1, Apaf1, Apba2, Apba3, Apbb1, Apbb2, Apbb3, Apc, Apc2, Apcs, Apeh, Apex1, Aph1a,
Aph1b, Aph1c, Api5, Aplp1, Aplp2, Apmap, Apoa1, Apoa2, Apoa4, Apoa5, Apob, Apobec1, Apoc1, Apoc2, Apoc3, Apoe, Apoh, Apol7a, Apon, Apoo, Apool, Appbp2, Appl1, Appl2, Aptx,
Aqp1, Aqp11, Aqp3, Aqp4, Aqp8, Aqp9, Aqr, Araf, Arap1, Arap2, Arb2a, Arc, Arcn1, Areg, Arf1, Arf4, Arf5, Arf6, Arfgap1, Arfgap2, Arfgap3, Arfgef1, Arfgef2, Arfip1, Arfip2,
Arfrp1, Arg1, Arhgap1, Arhgap10, Arhgap11a, Arhgap12, Arhgap17, Arhgap18, Arhgap21, Arhgap22, Arhgap23, Arhgap24, Arhgap26, Arhgap27, Arhgap29, Arhgap31, Arhgap32, Arhgap35, Arhgap39, Arhgap42, Arhgap44, Arhgap8, Arhgdia, Arhgef1, Arhgef10,
Arhgef10l, Arhgef11, Arhgef16, Arhgef18, Arhgef19, Arhgef2, Arhgef26, Arhgef28, Arhgef37, Arhgef39, Arhgef40, Arhgef5, Arhgef7, Arhgef9, Arid1a, Arid1b, Arid2, Arid3a, Arid4a, Arid4b, Arid5a, Arih1, Arih2, Arl1, Arl14,
Arl14ep, Arl15, Arl16, Arl2, Arl3, Arl4a, Arl4d, Arl5a, Arl5b, Arl6ip5, Arl6ip6, Arl8b, Armc1, Armc6, Armc7, Armc8, Armc9, Armcx6, Armh1, Armh3, Arnt, Arpc1a, Arpc1b, Arpc2, Arpc3,
Arpc4, Arpin, Arpp19, Arrb1, Arrb2, Arrdc3, Arrdc4, Arsa, Arsb, Arsg, Art3, Art5, Arvcf, As3mt, Asah1, Asah2, Asap1, Asap2, Asb1, Asb11, Asb15, Asb2, Asb3, Asb4, Asb6,
Asb7, Ascc1, Ascc2, Ascc3, Asf1a, Asf1b, Asgr1, Asgr2, Ash1l, Ash2l, Asic3, Asic5, Asl, Asns, Asnsd1, Aspa, Aspdh, Aspg, Asph, Aspm, Aspscr1, Aste1, Asxl2, Atad1, Atad2,
Atad2b, Atad3a, Atad5, Atat1, Ate1, Atf1, Atf2, Atf3, Atf4, Atf6, Atf7, Atf7ip, Atf7ip2, Atg10, Atg101, Atg13, Atg14, Atg16l2, Atg2a, Atg2b, Atg3, Atg4c, Atg4d, Atg5, Atg7,
Atg9a, Atg9b, Atic, Atl1, Atl2, Atl3, Atm, Atmin, Atn1, Atoh8, Atosa, Atosb, Atox1, Atp10b, Atp10d, Atp11b, Atp11c, Atp12a, Atp13a1, Atp13a3, Atp1a1, Atp1b1, Atp1b3, Atp2a3, Atp2c1,
Atp2c2, Atp5f1b, Atp5f1c, Atp5f1d, Atp5if1, Atp5mc1, Atp5mc2, Atp5mc3, Atp5me, Atp5mf, Atp5mj, Atp5mk, Atp5pb, Atp5pd, Atp5pf, Atp5po, Atp6ap2, Atp6v0a1, Atp6v0c, Atp6v0d1, Atp6v0e, Atp6v1a, Atp6v1b2, Atp6v1c1, Atp6v1d,
Atp6v1e1, Atp6v1f, Atp6v1g1, Atp6v1h, Atp7a, Atp7b, Atp8a2, Atp8b1, Atp8b5, Atp9a, Atp9b, Atpaf2, Atr, Atraid, Atrip, Atrn, Atrx, Atxn1, Atxn10, Atxn2, Atxn2l, Atxn3, Atxn7, Atxn7l1, Atxn7l3,
Atxn7l3b, AU040320, AU041133, Auh, Aunip, Aup1, Aurka, Aurkaip1, Auts2, Aven, Avpi1, AW554918, Axdnd1, Axin1, Axin2, AY074887, Azgp1, Azi2, Azin1, B230307C23Rik, B2m, B3galnt2, B3gat2, B3gat3, B3gnt2,
B3gnt3, B3gnt7, B4galnt1, B4galnt2, B4galnt4, B4galt1, B4galt4, B4galt5, B4galt7, B930094E09Rik, B9d1, B9d2, Baat, Babam2, Bacc1, Bace1, Bach1, Bach2, Bad, Bag3, Bag4, Bag5, Bag6, Baiap2l1, Baiap2l2,
Bak1, Bambi, Banf1, Banp, Bap1, Bard1, Barhl1, Barx2, Batf2, Bax, Baz1b, Baz2a, Baz2b, Bbc3, Bbof1, Bbox1, Bbs2, Bbs5, Bbs9, BC016579, BC024978, BC025920, BC029722, BC049762, Bcap29,
Bcap31, Bcar3, Bcas1, Bcas2, Bcas3, Bcat2, Bccip, Bckdha, Bckdhb, Bckdk, Bcl10, Bcl2l1, Bcl2l11, Bcl2l12, Bcl2l13, Bcl2l14, Bcl2l15, Bcl2l2, Bcl3, Bcl6, Bcl6b, Bcl7b, Bcl7c, Bcl9, Bcl9l,
Bclaf1, Bclaf3, Bco1, Bco2, Bcor, Bcr, Bcs1l, Bdh1, Bdh2, Bdnf, Becn1, Bend7, Bet1l, Bfar, Bfsp2, Bhlhe40, Bhlhe41, Bhmt, Bhmt2, Bicd2, Bicdl1, Bid, Bik, Bin1, Bin2,
Birc2, Birc3, Birc5, Birc6, Bivm, Blcap, Blm, Blmh, Blnk, Bloc1s1, Bloc1s2, Bloc1s3, Bloc1s4, Bloc1s5, Bloc1s6, Bltp1, Bltp3a, Bltp3b, Blvrb, Blzf1, Bmal1, Bmal2, Bmf, Bmp1, Bmp2,
Bmp2k, Bmp7, Bmpr1a, Bms1, Bmyc, Bnip1, Bnip2, Bnip3, Bnip3l, Bnip5, Bod1, Bod1l, Bok, Bola1, Bola3, Boll, Bop1, Borcs6, Borcs7, Bphl, Bpifb1, Bpnt1, Bpnt2, Bptf, Braf,
Brap, Brat1, Brca1, Brca2, Brcc3, Brd1, Brd10, Brd2, Brd4, Brd7, Brd8, Brf1, Bri3, Brinp1, Brip1, Brix1, Brk1, Brme1, Brms1, Brpf1, Brpf3, Brwd1, Brwd3, Bsdc1, Bsg,
Bspry, Bst1, Bst2, Btaf1, Btbd19, Btbd3, Btbd7, Btbd8, Btf3, Btf3l4, Btg1, Btg2, Btnl1, Btnl2, Btnl6, Btrc, Bub1, Bub1b, Bub3, Bud13, Bud23, Bud31, Bysl, Bzw1, Bzw2,
C1galt1, C1galt1c1, C1qbp, C1ql1, C1ql4, C1qtnf7, C1ra, C1rl, C1s1, C2, C2cd2, C2cd2l, C2cd3, C2cd5, C3, C4b, C5ar2, C6, C730034F03Rik, C8a, C8b, C8g, C9, Ca1, Ca14,
Ca2, Ca3, Ca5a, Ca7, Ca8, Ca9, Caap1, Cab39, Cabcoco1, Cabin1, Cables2, Cabp2, Cabyr, Cacfd1, Cacna1a, Cacna1c, Cacna2d4, Cacnb1, Cacnb2, Cacnb4, Cactin, Cacul1, Cacybp, Cad, Cadm1,
Cadm4, Cage1, Calcoco1, Calhm6, Calm1, Calm2, Calm3, Calml3, Calml4, Calr3, Calu, Camk1d, Camk2d, Camk2n1, Camkmt, Camta1, Camta2, Cand1, Cant1, Canx, Capn1, Capn10, Capn2, Capn3, Capn5,
Capn8, Capns1, Caprin1, Caprin2, Caps2, Capsl, Capza1, Capzb, Card10, Card14, Card19, Card6, Carf, Carhsp1, Carinh, Carm1, Carmil1, Carnmt1, Cars1, Casc3, Casd1, Cask, Caskin2, Casp1, Casp12,
Casp16, Casp2, Casp3, Casp4, Casp7, Casp8, Casp9, Casq2, Cast, Castor2, Casz1, Cat, Catip, Catsper2, Catsperd, Catspere2, Cav1, Cbarp, Cbfa2t2, Cbfb, Cbl, Cblb, Cblc, Cbll1, Cbln3,
Cbr3, Cbr4, Cbs, Cbx2, Cbx4, Cbx5, Cbx7, Cby1, Cc2d1b, Ccar2, Ccbe1, Ccdc107, Ccdc117, Ccdc12, Ccdc120, Ccdc122, Ccdc124, Ccdc126, Ccdc127, Ccdc134, Ccdc137, Ccdc138, Ccdc14, Ccdc141, Ccdc146,
Ccdc148, Ccdc150, Ccdc157, Ccdc158, Ccdc159, Ccdc162, Ccdc167, Ccdc169, Ccdc17, Ccdc170, Ccdc171, Ccdc174, Ccdc181, Ccdc186, Ccdc191, Ccdc24, Ccdc3, Ccdc30, Ccdc32, Ccdc33, Ccdc38, Ccdc47, Ccdc50, Ccdc51, Ccdc57,
Ccdc59, Ccdc61, Ccdc62, Ccdc63, Ccdc66, Ccdc68, Ccdc71, Ccdc71l, Ccdc73, Ccdc77, Ccdc85c, Ccdc86, Ccdc87, Ccdc88a, Ccdc90b, Ccdc92, Ccdc93, Ccdc97, Ccdc9b, Cchcr1, Ccin, Ccl20, Ccl25, Ccl26, Ccl27a,
Ccl28, Ccl6, Ccl9, Ccm2, Ccna1, Ccna2, Ccnb1, Ccnc, Ccnd1, Ccnd3, Ccne1, Ccne2, Ccng2, Ccni, Ccnk, Ccnl1, Ccnl2, Ccno, Ccnt1, Ccnt2, Ccny, Ccnyl1, Ccp110, Ccpg1, Ccr1,
Ccr2, Ccr6, Ccr9, Ccs, Ccsap, Ccser1, Ccser2, Cct3, Cct4, Cct6b, Cct7, Cct8, Ccz1, Cd101, Cd14, Cd151, Cd160, Cd164, Cd1d1, Cd1d2, Cd200l1, Cd274, Cd276, Cd2ap, Cd2bp2,
Cd302, Cd320, Cd38, Cd40, Cd44, Cd47, Cd55, Cd59a, Cd59b, Cd63, Cd81, Cd82, Cd9, Cda, Cdadc1, Cdan1, Cdc123, Cdc14a, Cdc14b, Cdc16, Cdc20, Cdc25a, Cdc25b, Cdc26, Cdc27,
Cdc34, Cdc37, Cdc37l1, Cdc40, Cdc42bpa, Cdc42bpb, Cdc42ep3, Cdc42ep4, Cdc42ep5, Cdc42se1, Cdc50a, Cdc50b, Cdc5l, Cdc6, Cdc7, Cdc73, Cdca2, Cdca3, Cdca5, Cdca7, Cdca8, Cdcp1, Cdh1, Cdh2, Cdh22,
Cdh26, Cdhr18, Cdhr2, Cdhr5, Cdin1, Cdip1, Cdipt, Cdiptos, Cdk1, Cdk10, Cdk11b, Cdk13, Cdk16, Cdk17, Cdk19, Cdk2, Cdk20, Cdk2ap1, Cdk2ap2, Cdk4, Cdk5, Cdk5r1, Cdk5rap1, Cdk5rap2, Cdk5rap3,
Cdk6, Cdk7, Cdk8, Cdk9, Cdkal1, Cdkl1, Cdkl2, Cdkl3, Cdkn1a, Cdkn1b, Cdkn2aip, Cdkn2d, Cdnf, Cdo1, Cdon, Cdr2l, Cdrt4, Cds2, Cdt1, Cdx2, Cdyl, Cdyl2, Ceacam18, Ceacam20, Cebpa,
Cebpb, Cebpd, Cebpg, Cebpz, Cebpzos, Cecr2, Cela2a, Celf1, Celsr3, Cenatac, Cenpa, Cenpb, Cenpc1, Cenpe, Cenpf, Cenpl, Cenpn, Cenpp, Cenps, Cenpu, Cenpv, Cenpw, Cep104, Cep112, Cep120,
Cep128, Cep135, Cep164, Cep170, Cep170b, Cep19, Cep20, Cep250, Cep290, Cep295, Cep350, Cep55, Cep57, Cep57l1, Cep63, Cep68, Cep70, Cep76, Cep83, Cep85, Cep85l, Cep89, Cep95, Cept1, Cercam,
Cerk, Cerkl, Cers2, Cers5, Cers6, Cert1, Ces1b, Ces1c, Ces1d, Ces1e, Ces1f, Ces1g, Ces2a, Ces2b, Ces2c, Ces2e, Ces2g, Ces2h, Ces3a, Ces3b, Ces4a, Cetn2, Cfap100, Cfap126, Cfap184,
Cfap20, Cfap210, Cfap298, Cfap299, Cfap300, Cfap45, Cfap52, Cfap53, Cfap54, Cfap57, Cfap61, Cfap65, Cfap74, Cfap77, Cfap91, Cfap97, Cfap97d1, Cfb, Cfh, Cfhr1, Cfhr2, Cfhr4, Cfi, Cfl1, Cflar,
Cgn, Cgref1, Cgrrf1, Chac1, Chac2, Chadl, Chaf1b, Champ1, Chchd1, Chchd10, Chchd2, Chchd4, Chchd5, Chchd7, Chd1, Chd1l, Chd2, Chd3, Chd4, Chd7, Chd8, Chd9, Chdh, Chek1, Chek2,
Cherp, Chfr, Chic2, Chid1, Chit1, Chka, Chkb, Chm, Chmp1a, Chmp2b, Chmp4b, Chmp4c, Chmp6, Chmp7, Chn2, Chordc1, Chp1, Chp2, Chpf, Chpt1, Chrac1, Chrdl2, Chrna2, Chrnb1, Chrnb4,
Chst12, Chst13, Chst8, Chst9, Chtf8, Chtop, Chuk, Churc1, Ciao1, Ciao2a, Ciao2b, Ciao3, Ciapin1, Ciart, Cib1, Cib2, Cibar1, Cic, Cideb, Cidec, Cilk1, Cimap2, Cimip3, Cinp, Cipc,
Cirbp, Cirsr, Cisd1, Cisd2, Cisd3, Cish, Cit, Cited2, Cited4, Ciz1, Ckap2, Ckap5, Ckmt1, Ckmt2, Cks1b, Cks2, Clasp1, Clca4a, Clca4b, Clcc1, Clcn1, Clcn2, Clcn3, Clcn4, Clcn5,
Clcn6, Clcn7, Cldn12, Cldn14, Cldn15, Cldn2, Cldn23, Cldn3, Cldn7, Cldnd1, Cldnd2, Clec14a, Clec16a, Clec2d, Clec2e, Clec2h, Clhc1, Clic4, Clk1, Clmp, Cln3, Cln5, Cln8, Clock, Clp1,
Clpb, Clps, Clptm1, Clptm1l, Clpx, Clrn3, Clspn, Clstn2, Cltb, Cltc, Clu, Cluh, Clybl, Cmah, Cmas, Cmbl, Cmc1, Cmc2, Cmc4, Cmip, Cmpk1, Cmtm1, Cmtm8, Cmtr1, Cmya5,
Cnbp, Cndp1, Cndp2, Cnep1r1, Cnih1, Cnih4, Cnksr1, Cnksr3, Cnmd, Cnn3, Cnnm2, Cnnm3, Cnnm4, Cnot1, Cnot10, Cnot11, Cnot12, Cnot2, Cnot6, Cnot6l, Cnot8, Cnot9, Cnp, Cnppd1, Cnpy1,
Cnpy3, Cnst, Cntd1, Cntln, Cntn2, Cntrl, Cntrob, Coa3, Coa4, Coa6, Coa7, Coa8, Coasy, Cobl, Cobll1, Cog2, Cog4, Cog5, Cog6, Cog7, Cog8, Coil, Col15a1, Col16a1, Col18a1,
Col1a1, Col23a1, Col25a1, Col27a1, Col28a1, Colec12, Colgalt1, Colgalt2, Commd1, Commd1b, Commd2, Commd3, Commd4, Commd5, Commd6, Commd8, Commd9, Comt, Cop1, Copa, Copb1, Copb2, Cope, Copg1, Copg2,
Cops2, Cops3, Cops6, Cops7a, Cops7b, Cops8, Cops9, Copz1, Copz2, Coq10a, Coq10b, Coq2, Coq4, Coq5, Coq8a, Coq8b, Coro1b, Coro1c, Coro2a, Coro6, Coro7, Cotl1, Cox10, Cox11, Cox15,
Cox16, Cox17, Cox18, Cox19, Cox20, Cox4i1, Cox5a, Cox6a1, Cox6b1, Cox6c, Cox7a1, Cox7a2, Cox7a2l, Cox8a, Coxfa4, Coxfa4l3, Cp, Cpa2, Cpap, Cpb2, Cpd, Cpeb2, Cpeb3, Cpeb4, Cped1,
Cplane1, Cpm, Cpn1, Cpn2, Cpne1, Cpne3, Cpne8, Cpox, Cpped1, Cpq, Cps1, Cpsf1, Cpsf3, Cpsf4, Cpsf4l, Cpsf6, Cpsf7, Cpt1a, Cpt2, Cptp, Cracr2b, Cradd, Cramp1, Crat, Crb3,
Crcp, Creb1, Creb3, Creb3l2, Creb3l3, Crebl2, Crebrf, Crebzf, Creg1, Creld1, Creld2, Crem, Crhr2, Crip1, Crip2, Cript, Crisp2, Crk, Crlf2, Crlf3, Crls1, Crnkl1, Crocc, Crp, Crtc1,
Crtc2, Crtc3, Cry2, Crybb3, Crybg1, Crybg2, Cryz, Cryzl1, Cryzl2, Cs, Csad, Csde1, Csf1, Csf3r, Csk, Csn2, Csnk1a1, Csnk1d, Csnk1e, Csnk1g1, Csnk1g2, Csnk1g3, Csnk2a1, Csnk2a2, Csnk2b,
Cspg4, Cspg5, Csrp2, Csrp3, Cst8, Cstb, Cstdc2, Cstf1, Cstf2t, Cstf3, Ctbp1, Ctbp2, Ctdnep1, Ctdp1, Ctdsp1, Ctdsp2, Ctdspl, Ctdspl2, Cth, Ctif, Ctnna1, Ctnna3, Ctnnal1, Ctnnb1, Ctnnbip1,
Ctnnbl1, Ctnnd1, Ctns, Ctps2, Ctr9, Ctsa, Ctsb, Ctsc, Ctsd, Ctsh, Ctsl, Ctso, Ctss, Ctsz, Cttn, Cttnbp2, Cttnbp2nl, Ctu1, Ctu2, Ctxn1, Ctxnd1, Cubn, Cuedc1, Cuedc2, Cul2,
Cul3, Cul4a, Cul4b, Cul5, Cuta, Cutal, Cutc, Cux2, Cwc15, Cwc22, Cwc25, Cxadr, Cxcl1, Cxcl10, Cxcl11, Cxcl12, Cxcl13, Cxcl3, Cxcr4, Cxxc1, Cyb561, Cyb561d1, Cyb561d2, Cyb5a, Cyb5b,
Cyb5d2, Cyb5r3, Cyb5r4, Cyb5rl, Cybc1, Cyc1, Cycs, Cyfip1, Cyhr1, Cyp17a1, Cyp1a1, Cyp1a2, Cyp1b1, Cyp20a1, Cyp24a1, Cyp26a1, Cyp27a1, Cyp2a12, Cyp2a22, Cyp2a4, Cyp2a5, Cyp2b10, Cyp2b9, Cyp2c23, Cyp2c29,
Cyp2c37, Cyp2c38, Cyp2c39, Cyp2c40, Cyp2c50, Cyp2c54, Cyp2c55, Cyp2c65, Cyp2c66, Cyp2c67, Cyp2c68, Cyp2c69, Cyp2c70, Cyp2d10, Cyp2d11, Cyp2d12, Cyp2d22, Cyp2d26, Cyp2d34, Cyp2d40, Cyp2d9, Cyp2e1, Cyp2f2, Cyp2g1, Cyp2j11,
Cyp2j5, Cyp2r1, Cyp2s1, Cyp2u1, Cyp39a1, Cyp3a11, Cyp3a13, Cyp3a16, Cyp3a25, Cyp3a41a, Cyp3a44, Cyp3a57, Cyp3a59, Cyp46a1, Cyp4a10, Cyp4a12a, Cyp4a12b, Cyp4a14, Cyp4a31, Cyp4a32, Cyp4b1, Cyp4f13, Cyp4f14, Cyp4f15, Cyp4f16,
Cyp4f17, Cyp4f40, Cyp4v3, Cyp51, Cyp7a1, Cyp8b1, Cyren, Cyrib, Cys1, Cystm1, Cyth1, Cyth2, Cytip, Czib, D030025P21Rik, D130043K22Rik, D16Ertd472e, D17H6S53E, D2hgdh, D3Ertd751e, D5Ertd579e, D630036H23Rik, D630039A03Rik, D8Ertd738e, D930048N14Rik,
Daam1, Dab2ip, Dact2, Dact3, Dad1, Daglb, Dalrd3, Dao, Dap, Dap3, Dapk1, Dapk2, Dapk3, Dars2, Daxx, Dazap1, Dazap2, Dbf4, Dbi, Dbil5, Dbndd2, Dbp, Dbr1, Dbt, Dbx1,
Dcaf10, Dcaf11, Dcaf12l1, Dcaf13, Dcaf15, Dcaf17, Dcaf5, Dcaf6, Dcaf8, Dcakd, Dcbld2, Dck, Dclre1a, Dclre1b, Dclre1c, Dcp1a, Dcp2, Dcph1, Dcps, Dcst1, Dctn1, Dctn4, Dctn5, Dctn6, Dctpp1,
Dcun1d1, Dcun1d3, Dcun1d4, Dcun1d5, Dcxr, Ddah1, Ddah2, Ddb1, Ddb2, Ddc, Ddhd1, Ddhd2, Ddi2, Ddias, Ddit3, Ddit4, Ddit4l, Ddost, Ddr1, Ddt, Ddx1, Ddx10, Ddx11, Ddx17, Ddx18,
Ddx19a, Ddx19b, Ddx20, Ddx23, Ddx24, Ddx28, Ddx31, Ddx39a, Ddx39b, Ddx42, Ddx47, Ddx49, Ddx51, Ddx55, Ddx56, Ddx59, Ddx6, Ddx60, Deaf1, Decr1, Decr2, Dedd, Dedd2, Def8, Defb1,
Defb36, Defb37, Degs1, Degs2, Dek, Dele1, Dennd10, Dennd11, Dennd1a, Dennd1b, Dennd2a, Dennd2d, Dennd3, Dennd4b, Dennd4c, Dennd5b, Dennd6a, Dennd6b, Depdc1b, Depdc5, Depdc7, Depp1, Deptor, Derl2, Derpc,
Desi1, Desi2, Det1, Dffb, Dgat1, Dgcr6, Dgcr8, Dgka, Dgkd, Dgkq, Dgkz, Dglucy, Dguok, Dhcr24, Dhcr7, Dhdh, Dhodh, Dhps, Dhrs1, Dhrs11, Dhrs13, Dhrs3, Dhrs7, Dhrs7b, Dhtkd1,
Dhx15, Dhx16, Dhx29, Dhx30, Dhx32, Dhx33, Dhx34, Dhx35, Dhx37, Dhx38, Dhx40, Dhx58, Dhx8, Dhx9, Diaph1, Diaph3, Dido1, Dio1, Dio3, Dip2a, Dip2b, Dipk1a, Dis3, Dis3l, Dis3l2,
Disp1, Dixdc1, Dkc1, Dkk1, Dkk4, Dlat, Dlc1, Dlg1, Dlg3, Dlgap4, Dll1, Dlst, Dmac1, Dmac2, Dmac2l, Dmbt1, Dmgdh, Dmtf1, Dmtn, Dmxl2, Dna2, Dnaaf1, Dnaaf19, Dnaaf2, Dnaaf4,
Dnaaf5, Dnai1, Dnai3, Dnai4, Dnai7, Dnaja1, Dnaja2, Dnajb11, Dnajb12, Dnajb2, Dnajb4, Dnajb5, Dnajb6, Dnajb9, Dnajc1, Dnajc10, Dnajc11, Dnajc12, Dnajc13, Dnajc14, Dnajc15, Dnajc16, Dnajc17, Dnajc19, Dnajc22,
Dnajc24, Dnajc25, Dnajc28, Dnajc3, Dnajc30, Dnajc5, Dnajc6, Dnajc8, Dnali1, Dnase1, Dnase2a, Dnase2b, Dnhd1, Dnlz, Dnm1, Dnm2, Dnm3, Dnmbp, Dnmt3a, Dnpep, Dnttip1, Dnttip2, Doc2g, Dock4, Dock6,
Dock7, Dock8, Dock9, Dohh, Dok4, Dolk, Dolpp1, Dop1a, Dop1b, Dot1l, Dpagt1, Dpcd, Dpep2, Dpf1, Dpf2, Dpf3, Dph1, Dph2, Dph3, Dph5, Dph6, Dph7, Dpm1, Dpp4, Dpp7,
Dpp9, Dpy19l1, Dpy19l4, Dpy30, Dpyd, Dpys, Dpysl5, Dqx1, Dram1, Dram2, Drap1, Drc1, Drc10, Drc11, Drc2, Drc3, Drc8, Drg1, Drg2, Drosha, Dsc2, Dscc1, Dsg2, Dsn1, Dsp,
Dst, Dstn, Dstyk, Dtd1, Dtd2, Dtl, Dtnb, Dtwd1, Dtwd2, Dtx1, Dtx3, Dtx3l, Dtx4, Dtymk, Duox2, Duoxa2, Dus1l, Dus2, Dus4l, Dusp1, Dusp11, Dusp12, Dusp13, Dusp16, Dusp19,
Dusp23, Dusp28, Dusp3, Dusp6, Dusp7, Dusp8, Dusp9, Dut, Dux, Dvl2, Dvl3, Dxo, Dync1i2, Dync1li1, Dync1li2, Dync2h1, Dynll1, Dynll2, Dynlt1, Dynlt2b, Dynlt3, Dynlt4, Dyrk1a, Dyrk1b, Dyrk2,
Dyrk3, Dysf, Dzank1, Dzip3, E030018B13Rik, E030030I06Rik, E130208F15Rik, E2f2, E2f3, E2f4, E2f5, E2f8, Eaf1, Eaf2, Eapp, Ears2, Ebag9, Ebf2, Ebpl, Ecd, Ece1, Ech1, Echdc1, Echdc3, Echs1,
Eci1, Eci2, Eci3, Ecpas, Ecsit, Edc4, Eddm3b, Edem1, Edem3, Edf1, Edn1, Edn2, Edn3, Edrf1, Eea1, Eef1a1, Eef1akmt1, Eef1akmt3, Eef1b2, Eef1d, Eef1g, Eef2, Eef2k, Eef2kmt, Eeig1,
Eeig2, Eepd1, Efcab11, Efcab12, Efcab14, Efcab5, Efcab7, Efcab9, Efhd1, Efl1, Efna1, Efna4, Efnb1, Efnb2, Efr3a, Eftud2, Egf, Egfl7, Egfr, Egln1, Egln2, Egln3, Egr1, Egr2, Ehbp1,
Ehd1, Ehd4, Ehf, Ehhadh, Ehmt1, Ehmt2, Ei24, Eid1, Eif1, Eif1a, Eif1ad, Eif2a, Eif2ak1, Eif2ak2, Eif2ak3, Eif2ak4, Eif2b1, Eif2b2, Eif2b3, Eif2b4, Eif2d, Eif2s1, Eif2s2, Eif2s3x, Eif3a,
Eif3b, Eif3c, Eif3d, Eif3e, Eif3f, Eif3g, Eif3h, Eif3i, Eif3j1, Eif3k, Eif3l, Eif3m, Eif4a1, Eif4a2, Eif4b, Eif4e, Eif4e2, Eif4e3, Eif4ebp2, Eif4ebp3, Eif4enif1, Eif4g1, Eif4g2, Eif4g3, Eif4h,
Eif5, Eif5a, Eif5b, Eif6, Eipr1, Elane, Elf1, Elf2, Elf3, Elf4, Elk4, Ell, Ell2, Ell3, Elmo1, Elmo2, Elmo3, Elmod2, Elmod3, Eloa, Elob, Elovl1, Elovl5, Elovl6, Elp1,
Elp2, Elp3, Elp4, Elp5, Elp6, Emc10, Emc7, Emc8, Emc9, Emd, Eme1, Emg1, Eml3, Eml4, Eml6, Emp1, Emp2, Emsy, Emx2, Enc1, Endog, Enkur, Eno1, Eno3, Enoph1,
Enox2, Enpep, Enpp3, Enpp6, Ensa, Entpd2, Entpd3, Entpd5, Entpd6, Entpd7, Entpd8, Entr1, Entrep1, Entrep2, Eny2, Eogt, Ep300, Ep400, Epas1, Epb41, Epb41l1, Epb41l4b, Epb42, Epg5, Epha1,
Epha2, Epha4, Ephb2, Ephb4, Ephb6, Ephx1, Epm2aip1, Epn1, Epn2, Epo, Eprs1, Eps15, Eps15l1, Eps8, Eps8l1, Eps8l2, Eps8l3, Epsti1, Eral1, Erap1, Erbb2, Erbb3, Erc1, Ercc1, Ercc2,
Ercc3, Ercc4, Ercc5, Ercc6, Ercc6l, Ercc8, Erg, Erg28, Ergic1, Ergic2, Ergic3, Erh, Eri3, Erich1, Erich4, Erlec1, Erlin1, Erlin2, Erln, Ern1, Ero1a, Ero1b, Erp29, Erp44, Errfi1,
Esco1, Esco2, Esd, Esf1, Espl1, Espn, Esr1, Esrp1, Esrp2, Esrra, Esrrg, Ess2, Esyt1, Esyt2, Etf1, Etfa, Etfb, Etfbkmt, Etfrf1, Etl4, Etnk1, Etnk2, Etnppl, Ets1, Ets2,
Etv3, Etv4, Etv5, Etv6, Eva1a, Eva1c, Evi5, Evi5l, Evpl, Ewsr1, Exd1, Exo1, Exo5, Exoc2, Exoc3l4, Exoc4, Exoc5, Exoc6, Exoc6b, Exoc7, Exosc3, Exosc4, Exosc5, Exosc7, Exosc9,
Exph5, Ext2, Extl1, Extl2, Extl3, Eya3, Ezh1, F10, F11, F11r, F12, F13b, F2, F2rl1, F3, F5, F7, F9, Fa2h, Faah, Faap20, Faap24, Fabp1, Fabp3, Fads2,
Fads6, Faf1, Faf2, Fah, Fahd1, Fahd2a, Faim, Fam107a, Fam107b, Fam110a, Fam110c, Fam110d, Fam114a1, Fam114a2, Fam117a, Fam117b, Fam120a, Fam120b, Fam120c, Fam124a, Fam131c, Fam133b, Fam135a, Fam13a, Fam13b,
Fam149b, Fam151b, Fam161a, Fam162a, Fam167b, Fam168a, Fam169b, Fam171a1, Fam174c, Fam185a, Fam187b, Fam193a, Fam193b, Fam20b, Fam216a, Fam219a, Fam220a, Fam221a, Fam221b, Fam222a, Fam222b, Fam227a, Fam227b, Fam234a, Fam234b,
Fam241a, Fam241b, Fam3b, Fam3c, Fam3d, Fam43a, Fam47e, Fam53a, Fam53b, Fam53c, Fam76a, Fam76b, Fam8a1, Fam90a1b, Fam98a, Fam98b, Fam98c, Fan1, Fanca, Fancb, Fancc, Fancf, Fanci, Fancl, Fank1,
Fap, Far1, Farp1, Farp2, Farsa, Fas, Fasn, Fastk, Fastkd1, Fastkd2, Fastkd3, Fastkd5, Fat1, Fau, Fbf1, Fblim1, Fbln2, Fbp1, Fbp2, Fbrsl1, Fbxl12, Fbxl14, Fbxl17, Fbxl18, Fbxl19,
Fbxl20, Fbxl21, Fbxl3, Fbxl5, Fbxl6, Fbxl8, Fbxo11, Fbxo21, Fbxo22, Fbxo24, Fbxo25, Fbxo3, Fbxo30, Fbxo31, Fbxo32, Fbxo33, Fbxo34, Fbxo36, Fbxo4, Fbxo42, Fbxo45, Fbxo48, Fbxo5, Fbxo6, Fbxw11,
Fbxw17, Fbxw2, Fbxw5, Fbxw7, Fbxw8, Fbxw9, Fcf1, Fcgbp, Fcho2, Fchsd1, Fchsd2, Fcmr, Fcna, Fcsk, Fdft1, Fdps, Fdx1, Fdx2, Fdxr, Fech, Fem1a, Fem1al, Fem1b, Fem1c, Fer,
Fer1l5, Fermt2, Ferry3, Fetub, Ffar2, Fga, Fgb, Fgd4, Fgd5, Fgd6, Fgf1, Fgf2, Fgf21, Fgf9, Fgfr1, Fgfr1op2, Fgfr2, Fgfr3, Fgfr4, Fgfrl1, Fgg, Fggy, Fgl1, Fgr, Fh1,
Fhad1, Fhdc1, Fhip1b, Fhip2a, Fhit, Fhl1, Fhl2, Fhl3, Fhod3, Fibp, Ficd, Fign, Fip1l1, Fis1, Fitm2, Fiz1, Fkbp11, Fkbp14, Fkbp15, Fkbp1a, Fkbp2, Fkbp3, Fkbp4, Fkbp5, Fkbp7,
Fkbp8, Fkbpl, Fktn, Flacc1, Flad1, Flna, Flnb, Flot1, Flrt3, Flt3l, Flvcr2, Flywch1, Fmc1, Fmn1, Fmnl1, Fmo1, Fmo2, Fmo4, Fmo5, Fmr1, Fn1, Fn3krp, Fnbp1l, Fnbp4, Fndc3a,
Fnip2, Fntb, Focad, Fos, Fosl2, Foxa1, Foxa2, Foxa3, Foxc2, Foxd2, Foxf2, Foxj2, Foxj3, Foxk1, Foxk2, Foxm1, Foxn2, Foxn3, Foxo6, Foxp1, Foxp2, Foxp4, Foxq1, Foxred1, Fpgs,
Fpgt, Fra10ac1, Frat1, Frg1, Frg2f1, Frmd4b, Frmd5, Frmd6, Frmd7, Frmd8, Frrs1, Frs2, Frs3, Fry, Fryl, Fscn1, Fstl3, Ftcd, Ftdc2, Fth1, Ftl1, Fto, Ftsj1, Ftsj3, Fubp1,
Fubp3, Fuca1, Fuca2, Fuom, Furin, Fus, Fut10, Fut2, Fut4, Fut8, Fut9, Fv1, Fxr1, Fxr2, Fxyd1, Fyco1, Fyttd1, Fzd1, Fzd2, Fzd3, Fzd4, Fzd5, Fzd7, Fzd8, G2e3,
G3bp1, G3bp2, G430095P16Rik, G6pc1, G6pc2, G6pc3, G6pdx, Gaa, Gab2, Gabarap, Gabarapl1, Gabarapl2, Gabpa, Gabpb1, Gabpb2, Gabra6, Gabrr2, Gad2, Gadd45a, Gadd45b, Gadd45g, Gadd45gip1, Gak, Gal3st1, Gale,
Galk1, Galk2, Galns, Galnt10, Galnt11, Galnt14, Galnt2, Galnt6, Galnt7, Galnt9, Galr3, Galt, Gamt, Gan, Ganab, Ganc, Gap43, Gapdh, Gapdhrt, Gapdhs, Gapvd1, Gar1, Garem2, Garin5a, Gars1,
Gart, Gas1, Gas2, Gas2l1, Gas2l3, Gask1a, Gata3, Gata3un, Gata4, Gata6, Gatad1, Gatad2a, Gatad2b, Gatb, Gatc, Gatd1, Gatd3a, Gba1, Gba2, Gbe1, Gbp10, Gbp11, Gbp2, Gbp5, Gbp6,
Gbp7, Gbp8, Gbp9, Gc, Gca, Gcat, Gcc1, Gcc2, Gcdh, Gcgr, Gch1, Gchfr, Gck, Gckr, Gclm, Gcn1, Gcnt2, Gcnt3, Gcnt4, Gcsh, Gda, Gdap2, Gde1, Gdf9, Gdi1,
Gdi2, Gdpgp1, Gemin2, Gemin4, Gemin5, Gemin6, Gemin7, Gen1, Get1, Get4, Gfer, Gfm1, Gfm2, Gfod1, Gfod2, Gfpt1, Gfra1, Gfus, Gga1, Gga3, Ggact, Ggct, Ggcx, Ggn, Ggnbp1,
Ggnbp2, Ggt1, Ggt5, Ggt6, Ggt7, Ggta1, Gh, Ghdc, Ghitm, Ghr, Gid4, Gid8, Gigyf2, Gimap9, Gimd1, Gin1, Ginm1, Gins1, Gins3, Gins4, Gipc1, Gipc2, Git1, Git2, Gjb1,
Gjb2, Gjb5, Gk, Gk5, Gkn3, Glb1, Glb1l, Glb1l2, Glcci1, Glce, Gldc, Gle1, Glg1, Gli1, Glipr1, Glis1, Glis2, Glmn, Glod5, Glrb, Glrx, Glrx2, Glrx3, Gls, Gls2,
Glt28d2, Glt8d1, Gltp, Gltpd2, Glud1, Glul, Glyat, Glyctk, Glyr1, Gm10032, Gm10234, Gm10277, Gm10309, Gm10337, Gm10384, Gm10447, Gm10549, Gm10563, Gm10642, Gm10643, Gm10644, Gm10699, Gm10715, Gm10717, Gm10718
